Glycoside hydrolase (GlyH)
Therapeutic Target Database, literature-reported target



Drugs by highest clinical status
Preclinical: MNLP-18 (inhibitor)
